microRNA set: TCEAL9
Species: Homo sapiens
Database: miEAA, miRTarBase mature

microRNAs (2):
hsa-miR-26b-5p, hsa-miR-335-5p
